NR3C1 (nuclear receptor subfamily 3 group C member 1)
Homo sapiens, ChIP-Atlas target genes

Method: ChIP-seq peaks within 5 kb of the transcription start site, averaged over public experiments; at most 1,000 genes are listed

Genes ranked by mean peak score (1000):
PER1, RFESD, NFKBIA, HIF3A, TAF8, CCND3, FKBP5, SPIDR, HAPLN2, LTBR, SCNN1A, DUSP1, ZFP36, PLEKHG2, DECR1, B4GALT1, ZFAND5, ACSL1, PSCA, SLC19A2, ARMC12, RASSF4, SPAAR, HRCT1, CCL20,
RPH3AL, ELN, GSG1, TM2D2, ADAM9, C5AR1, KLF9, SSBP2, CCN5, ZBTB38, NIBAN2, MT2A, MBOAT2, SMIM3, CASTOR1, STOM, ADRA1B, ETNK2, WEE1, MTRNR2L1, GSN, ITPKC, COQ8B, MSH3, DHFR,
MTRNR2L2, CIDEC, PRR15L, MFGE8, TIPARP, MTRNR2L8, RXRA, TPM1, KRT8, KAT8, KLF7, PUF60, SNX8, PFKP, EHF, DUX4, ANPEP, TACC1, TNS2, KDF1, TMEM100, IP6K3, ITGB1, SRSF10, SMARCD2,
KRT7, MT1X, TSKU, NFIB, ELF1, MRO, FAM222B, NEDD4, GPATCH8, SSTR4, C1QTNF1, OR7C1, OR7A5, FTH1, RCAN1, FGD4, ARMC8, GGT5, ALOX15B, PDE4D, TRIM55, CIAO3, TXNRD1, CAPN2, CFLAR,
BEST2, NANOGP8, ZNF624, JPH2, SLC45A4, MTFP1, FAM107B, CES4A, SYS1, FGL1, PRX, ADAMTS8, WBP4, FRG2C, MAP2K1, ZNF281, DSCAML1, TSC22D3, BCAR3, DGKD, ANKRD1, TXNIP, ANKRD28, PON2, CCDC200,
CEBPD, PLEC, LGI4, RASD1, CSGALNACT1, CYTH3, PRDM1, ATP1A1, OPN3, CHML, BAIAP2, TRMT6, MCM8, HELZ2, IL24, GPR153, GREB1, SLC7A5, PRKAG2, OGFRL1, ROS1, TFCP2L1, CDKN1A, ACACB, FAM13A,
CIART, USP2, LAMA3, BTNL9, ITGA5, SPDYE14, SPDYE10, RCL1, PLEKHA7, ZNF341, RHOBTB2, TMSB10, CEP70, SLC25A24, MAP3K6, ISG20, FADS2, BIRC3, CTDSPL, SPATC1L, RARA, SCHIP1, WWTR1, TSPAN14, KRT6A,
NRTN, EIF2AK3, ZNF385B, WDR74, FADS1, TMEM43, CHCHD4, MBNL1, SNX33, RPAP1, SETD7, TRAM1, F2RL1, TNRC6B, BCAS4, VCF1, FBXO31, ZMYND8, IGF2BP3, CDK14, TM4SF1, STX1A, HIP1R, OPRL1, MIDEAS,
CD36, FBRSL1, UBC, IL6ST, ITGB2, HROB, CELF2, SUN2, CPLX2, DKK1, KANK1, FRG2, CUEDC1, EDN3, CASTOR2, INPP4B, RGS19, ARHGAP40, LDLRAD4, SAA1, BCL6, TTC39C, TRMT61A, CCL26, ATF6,
NCOA7, SPG7, ZNF189, MRPL50, MFSD6, TMCC1, SLC29A2, MXD4, ABR, ERCC1, NDST1, TRAF3IP2, H1-3, BIN1, HELZ, ADGRG1, UGT1A1, AMN1, NUDT16, JCAD, LPIN1, ACOT7, GBA1, DPP3, BFAR,
LOC100509620, SEPTIN9, FZD2, PRELID2, EZR, PLIN3, PHLDB2, MYL2, CKB, FBXL16, ANXA2, IGFBP1, PGC, CORO2B, NOP53, C11orf86, GALNT18, MRPS23, GLUL, C1RL, PPM1B, CALD1, TMEM63C, NNMT, HDAC7,
TP53I3, DCST1, C1QTNF6, MYEOV, DNMBP, DCST2, MND1, EVA1C, ARSG, TLCD4, SMTNL2, XKR9, LACTB2, TUBA3E, MSI2, PALM2AKAP2, PIP5K1A, SPATS2L, P3H2, C16orf54, NOL3, USP18, SH2D6, KYNU, AK4,
DPP7, SEC14L1, DHRS3, TBC1D14, SLC25A51, SPAG4, F3, ENAH, TNFAIP8, MTF1, SYBU, EPC2, CYP3A43, TPCN1, SLC25A25, PACSIN2, LINC02902, SLC44A2, SLC41A3, GPR176, RAPGEF3, SLC25A45, H4C15, H4C14, STAC2,
MIOX, DPEP1, PER2, FRMD8, ZNF628, H4C3, H1-6, DNAJB3P, KLRK1, CAMKK1, S100P, GUCD1, ARHGEF18, GALK1, AP3S1, MIDN, TRAF1, REEP4, AVPI1, ARID5B, MEF2A, LIMS1, ABCA7, RAB11B, TLCD4-RWDD3,
ANKRD2, EGFR, MSANTD2, DNAJC5B, RAPGEF1, SH2D4B, CLEC16A, SGK1, PHYHD1, F8, H4C8, FUNDC2, ZNF22, OPLAH, TBC1D16, CD82, PEX39, GFOD1, SMAD3, F2RL3, DEXI, SLC26A9, LMNA, ADGRG2, ELL2,
CD59, DIO2, CIMIP3, GUCA1A, COX19, TUBA3D, ALDH3B1, ARID3B, LIMCH1, LDB3, MTHFD2L, SLC39A14, PLCE1, PEAK3, PHF19, GIPC1, SIK1B, SIK1, KLF15, ELK3, TRIB1, PPP2CB, HIGD1B, ASAP1, H4C12,
ERGIC1, GSAP, CXCL2, WDR24, CEACAM16, NEU4, PDLIM1, PHF20, HSPB7, OLAH, GIP, CYBC1, ULK1, CYP2W1, TTC16, C11orf91, BEST3, PRICKLE2, AKR1C2, ATP5F1D, TCAP, RBM20, ATOSA, KLHDC4, SRGN,
SERPINE1, S100A2, RAB4A, RFFL, WASHC4, CYTH1, MRTFB, RPL6, TEX46, TNFRSF6B, ZC3H12D, DUSP23, NEBL, DENND2B, PHACTR4, PAG1, CORO1C, AASS, SHISAL2A, CLCF1, UCKL1, SLF1, KIAA0825, SLC39A13, KCNJ12,
RTL10, GNB1L, LHFPL2, SH3BP4, TMEM245, AKNA, RGPD1, LOC101928841, HMHB1, H4C11, ETFB, TMEM204, TSPAN3, ELAPOR1, DOK7, RGPD2, CP, SYNPO, POFUT1, PLAGL2, SUSD3, PTPN11, ADNP, BMF, GNAL,
TRAPPC6A, BLOC1S3, VGLL4, DOT1L, UTP11, B3GAT1, IQSEC1, ZNF595, CLYBL, ENTPD2, CTPS1, KLRC2, SPINK1, SYT2, PLA2G6, WDR81, PHLDA1, CTF1, BCL7C, LY6G5C, MYPN, ALOX5AP, PLSCR2, PTP4A1, ID1,
CLEC14A, C4orf51, MED30, CXXC5, MBP, MICAL2, PLXNB2, CHIC2, LILRA1, KLRC3, S100A10, MACC1, SMAD7, CST3, CD53, NINJ1, PTPRS, SLC3A2, SFMBT1, H4C2, TBXA2R, ALCAM, TMEM68, TGS1, GLIS3,
PXN, RBMS3, GHRL, SIRT4, ZNF579, TSPYL2, SLC6A19, SLC22A5, SLC35E2A, H3C2, SELENOS, ASB9, EFCC1, CFAP92, TMEM229B, DIPK1A, BCL3, KLHL36, ACMSD, ADARB1, STAT3, TFEB, KCTD3, TNFRSF18, MST1L,
SCML4, H2BC4, H2AC6, SMIM41, USP4, NRP1, SP2, MID1, RALB, TMEM107, SMARCA2, TCAF2, TPD52, LKAAEAR1, TMEM37, COL23A1, ADGRF4, MITF, ZMYM1, RHOH, TPD52L1, INPP5A, GPX4, SCAF1, RRAS,
TM4SF4, RAB27B, FHL3, PDK4, CD38, PLAUR, CALM2, ZNF596, NBL1, SPINK13, TBL1X, WBP1L, S100A13, AUTS2, OSBPL8, IFNGR1, TES, BFSP1, POLDIP3, DENND3, KCTD5, LMO7, H4C5, MX1, ABLIM1,
CDH16, ZNF732, IRF2BP2, TMX4, HNRNPF, HPS4, TAF1D, BKGD, FBXW7, RNF115, POLR3C, MTUS1, STK16, GLB1L, CXCL8, NXN, TOX2, NRCAM, ZBTB7B, KDR, IRAK3, MAP3K7CL, SLC39A11, ALDH3A1, HBEGF,
SRRD, ARHGEF25, ASPH, UMODL1, ZFAND2A, MTIF3, RABGAP1L, NFIA, LILRB1, GKN1, PTPRE, ECE1, CHST12, KCNQ1, SLC27A3, TBC1D22A, TMEM129, TACC3, TF, PTRH1, KAT6B, CHTOP, CNOT12, ENKUR, TMEM18,
KLF6, TGFBR2, IFNLR1, ANO6, SELPLG, THOC3, SFXN5, COA6, BCL2L1, TUT1, FGD2, NFE2L2, PTH1R, SH2B3, POLG, ITPRIP, HGD, EPSTI1, MDM4, BLK, C5, CIC, GBE1, PITPNM2, LIME1,
ADAMTS10, H2BC7, ISLR, SPTBN1, ABHD2, DUSP6, SH3BP2, UPP1, C8orf58, PRDX6, ANXA8L1, HPGD, TNRC18, ART4, MLXIP, ARHGEF7, VPREB1, CHST3, RSPH6A, CCDC57, CFAP157, FOXO3, THEMIS2, KCNK3, TGFBR1,
BCR, TRIM16L, RPS16, FBXO32, GSR, NOTCH3, RPS6KA2, ZNF566, SH3PXD2A, ZNF70, VPREB3, ZNF710, ADGRF5, TGIF1, KCNJ16, HPCAL1, FSCN1, MDM2, PCGF5, CH25H, PRR35, TCF4, CFAP276, ZNF18, FGA,
SAG, LILRB2, SLC20A1, IKBKG, ARAF, ARHGEF1, EXOC6, H6PD, TRPM2, TLE1, FGB, DDR1, RERE, THAP4, PTGES, RGMA, MAP1LC3B2, TMEM156, LETM1, ADRA2C, EXOSC4, KHDC4, WDR38, ECHDC3, DCBLD2,
HRH1, COA3, CNTD1, FILIP1, ZBTB4, SLC35G6, MEF2D, ARHGAP27, VASP, UBE2L6, GPAA1, GRHPR, TGM2, CPS1, GAS2L1, ITGBL1, KLK3, TBC1D1, CD55, TRAF2, LGR6, MKLN1, C3, TCF3, KIFC3,
AXL, NR4A1, ABHD12B, LAPTM5, CNTRL, CEBPB, LAMA5, SLC75A1, ID3, ITPKA, SMAD2, KLF3, ATP1A3, ADPRHL1, IL1R1, N4BP2, GPIHBP1, AFF3, SERPINF2, RHEX, HILPDA, POLR2A, DNM2, ATP5MGL, TIGD3,
NCMAP, PACSIN1, LOC388282, DHCR24, JPH4, EEF2K, PDGFB, UGT1A9, APOLD1, TNIP1, UBE2D2, PNMT, EPN1, DGKA, SNN, NRM, PYM1, LDHA, TNFRSF4, CYP4F3, ESR2, IL7R, ZNF831, MYO1C, ALPP,
APOB, HMCES, RIN2, VOPP1, FASLG, PRDM11, RNF130, SLC20A2, HDAC9, SDCBP2, TRIM29, VPS72, IDI1, SMIM2, NIBAN3, ADD3, AURKC, EFNA3, KCNAB2, AHCYL1, BDKRB2, SPARCL1, GJA5, TAGAP, CBFA2T3,
H4C4, DHX36, FRMPD4, SCFD2, SLC41A2, C19orf73, UGT2B7, RASGRP2, HMGCS1, ABCB11, PPFIBP2, GJA1, ANXA8, TTC7A, MCFD2, PPFIA3, PPP1R1B, MIS18BP1, S1PR2, LIN7B, PLAAT2, MEF2C, ATP11B, KLHL4, ANGPTL4,
G6PD, NPY4R, HSD11B1, BHLHE40, SLC31A2, CAVIN2, GPATCH1, SKIL, OR10AC1, MT1E, ZNF26, NEDD4L, GALNT1, TMEM91, MARCHF10, TTI2, TAMALIN, TNFRSF1A, SPATA13, ZNF771, CRY2, ABCC3, RAB5B, INAVA, TSNAX,
RRBP1, LIMK1, FYRD1, BNC2, ERN1, SLC7A8, ARHGDIB, SF3B4, HSPG2, CNKSR3, FCER1G, HPD, CYP1B1, TCF7, CSRNP1, EMP1, ANK3, DOCK10, SPTLC3, ZDHHC9, SLC51B, ZNF367, C1QTNF8, SPPL2B, LSM7,
PROSER2, INSC, C1orf226, MFSD12, IL1R2, TMT1A, CDK5R2, SCX, ZNF644, NR1D1, IRF2BPL, ZHX2, CSF3R, GRAPL, ELFN2, SMURF2, PAXBP1, APOL1, TXLNA, CDKN1B, ADCY5, C15orf62, CLDN7, NET1, LOC645177,
LINC02909, RUVBL2, GYS1, TBC1D21, ARHGAP24, PLD1, FGF19, PRKAR1B, PEMT, FBXO46, KPNA7, ERRFI1, YAF2, ZBTB20, KLC1, SH2D3C, APRT, CLPSL1, SLCO2B1, NF2, B4GALT4, COMT, MSGN1, NPY4R2, SP110,
PWWP2B, NR5A1, SNX27, SEMA3F, COX14, GNAZ, TRIM47, PPEF1, MAB21L3, PTPN6, CHD1L, C18orf63, SHC1, CKS1B, NRG1, USP54, ADGRE2, RIC1, VGF, OTOS, AKAP13, SOS1, TEX2, IMPDH1, F2
